# PMC9161725-Table 4.xlsx-EHF-CSAG1 EHF

Organism: Homo sapiens
Source: Enrichr library Rummagene transcription factors
Set type: gene sets mined from supplementary tables of open-access papers
Resource: https://rummagene.com/

Genes (896):
WFS1, CLGN, PIK3C2A, CDH12, KIR2DL5A, PLAT, CMPK2, CXCL11, KIR2DL2, GSR, TRAF1, CELSR1, UNC93B1, IFNL3, SFTPA1, KIR2DS2, TNFRSF10C, ENPP1, NPPB, LSP1, PDGFRA, EEF1A1P5, DRD2, CXCL6, TRANK1,
ARHGAP18, TNNT2, PRSS2, FOS, NOD2, IL6, CXCL5, FCER2, CRP, MBL2, MIEF1, PSMB8, IFI27, SLFN13, THBS1, APOL2, CFHR2, LPL, CD40LG, PIK3R1, CXCL12, IL7R, PHF11, YPEL1, CFHR3,
TMSB15A, IFNA16, SLC26A4, FSTL3, CEACAM1, GTF2H1, CCL13, ANKRD45, ACE, HAS2, GCG, ESR2, ERCC2, IFITM2, SREBF1, RHOV, PRODH, SERPINB1, PTPRZ1, IAPP, DGKE, GSTM5, TTR, FGFR1, PML,
BTC, PSEN2, RNF19B, UBA7, KIR2DL1, CCDC178, AGT, IL18R1, HSPD1, CCL3L1, RETN, RSAD2, DDX3X, ST14, VDR, OTUD7A, MEFV, HP, CCR3, LGALS3BP, HCRT, CACNA1A, IL1B, TLDC2, SAMD9L,
MINK1, RNASEL, NOS3, GTF2H2C, TNFRSF10A, H2AC18, CD14, CYP2B6, PRND, CASP3, CD46, IKBKE, GABRG2, CANX, BEST3, PRSS3P2, CD55, SLC7A2, KIR3DP1, JAK2, KIR2DS5, TYMP, NIPSNAP3A, SERPING1, PSG4,
VTN, AGBL2, SERPINC1, PRNP, OAS3, IFIH1, CCL5, SELP, UMOD, PLSCR1, PYGB, TRIM21, IFITM3, DTX3L, SYNPO2, HMGB3, EFNB2, PON1, ALDH1B1, RB1, SFTPA2, LGALS9, GAPDH, HCN1, PRSS3,
MAL2, IL34, IFI35, FUT2, APOL3, RET, SLC9C1, CR1L, GBP1, CS, REN, SLC25A28, CHEK2, MEX3B, IFI27L2, CD83, C3, NLRP14, ANXA5, TNFSF13B, ICAM2, RHOA, S100A3, IFNA17, PLAC8,
KIR3DL1, SLC6A19, ERCC6, COL12A1, ZNFX1, CD38, PAH, NUP98, EZH2, FCHO1, DDX17, ADIPOQ, ITGB3, ITGB1, TNFAIP6, IFITM1, RNF114, CCL2, SLCO2A1, SDHB, ESR1, SLC4A1, NR3C1, MOG, CALML3,
TGM2, SLC2A1, GBP5, IL10, HLA-DQA2, CSF3, RANBP2, BOLL, KLF4, FLI1, CSF2, GZMB, LTF, SORT1, FAM13A, HCN2, CX3CL1, CXCL3, ADA, PRKRA, PICALM, MEOX1, IFIT1B, STC2, IFNA4,
GTF2H2C_2, RALGPS2, SAP30, ZBBX, IFNA5, CPB2, IFNG, LCN2, ITGAV, IFNA2, PPM1K, APOL4, CD68, GBP2, APOB, CDK6, MTOR, CCL17, COL4A5, CALR, TMPRSS2, PTS, EEFSEC, AREG, HNRNPK,
MX2, TGM1, IGF1, LGALS9C, PCLO, HTR1A, IRF1, CALHM4, PYY3, NOS2, CSRP1, MB, CD209, WAS, MAPT, PNPLA7, CEBPB, PTGS1, DHX58, ELANE, CDKN2B, GPX3, CXCL2, AKT1, TLR7,
HLA-DRB1, MASP2, F13A1, SOD1, BTD, TAP2, PPARA, IFI27L1, CFTR, THEMIS2, KDR, CEACAM5, SOD2, NAGLU, TENT5A, JAK1, ST8SIA2, SAA2, TYRO3, BDNF, PCDHGA7, MAPK14, GPRIN3, PTHLH, IL33,
NFE2L2, LBP, APOBEC3G, SHFL, SNAI2, TXN, RPS6KA6, TNFSF15, PECAM1, C4A, EIF2S1, CFI, MT1X, SLFN5, C5AR1, BST2, LIPC, PLEK2, IL13, GGT6, PYY, CPA6, CYP11B1, TNFAIP2, SNCA,
CXCL9, HFE, CCL4, APP, FUT2BP, SBK1, GSTM1, CFHR4, MAPK1, IFNA21, HORMAD1, BCL6, SLC38A5, GZMH, PTK2, EIF2AK3, PRRG4, KIR2DP1, GAL, XRCC6, GSTP1, CNP, HSP90AA4P, GABRE, RAD51,
TNIP3, ANGPT1, HMGB1, STAT3, ACE2, CEP44, POSTN, HTRA1, PAF1, EPSTI1, BLZF1, FAH, FCN1, DDO, WDR1, SAA1, RNASE2, FGB, LAMA1, ART3, PPIA, PCCA, TNFRSF9, EEF1A1, HCRTR1,
PNPT1, PSG1, IFI30, SCARB2, MYH9, VDAC1, CAT, ISG15, PCDH10, FCGR1BP, ODC1, PCNA, DPYD, ECEL1, NEURL3, NLRP3, HLA-DQB2, XDH, LEPR, TM7SF2, LY6E, IL17A, FGF5, IFNA14, SELE,
CASP1, MAPK8, CH25H, CD79A, KIR2DS4, IFNA6, IFNAR1, GABRD, ANPEP, KIR3DL2, STAT1, UBE2L6, CD59, IFNA10, ANGPTL4, PPP1R14A, ICAM1, MMP17, GCM1, TNFRSF10D, CD3D, RTP4, H1-0, RNASEK, ADGRV1,
CYP26A1, VSIG10L, FST, FOXP3, CYP51A1, SFTPD, CFB, TLR8, GCH1, KLRG1, DEFB110, HERC6, MMACHC, JAM3, TLR2, PANX1, APOL6, DSG1, FCN2, CLEC4G, CLDN23, ACTB, MDH2, HLA-DQB1, CR1,
TRNT1, TCN2, KPNA2, IL2RA, TNFSF10, CEBPD, NUP210, APOBEC3H, EGR1, PTH, MAVS, CISH, TUBB, FURIN, PSG6, IL1A, PABPC3, IL6ST, ANGPTL6, HLA-DOB, APOL1, KMO, IL16, USP41P, AFP,
FCGR2A, CCL18, FGA, ABCA4, IL12B, CLU, TMEM229B, CYP1A2, PABPC1, OGFR, PIK3CG, CXCR4, OMP, SCN9A, SP110, CD200, HPR, KRAS, FBLN5, CD8A, APOA1, IFNL2, RHEBL1, CD3E, EDNRB,
AHSG, SLC22A16, OXT, AGER, NPY, BATF2, WDR64, UBD, KIT, APOBEC3F, ACSL5, PLEK, GYPC, LACTB, F9, IFNA1, NFKBIZ, DDX60, CTSV, GLO1, CD36, PRKN, CD4, CFP, SEMA4B,
SMCO3, KRT8, ISG20, GABRR3, FGL1, SIX1, CD34, TDRD7, GHRL, IDH1, IFI44, PPARG, IL15, FCGR1A, APOBEC3D, KRT18, PCDHGB1, BIRC3, NEU1, IVNS1ABP, NUPR1, FBXO6, CASR, SLC34A1, CXCR5,
SECTM1, ACVRL1, VIP, HIF1A, F8, ITGA2B, MDM2, AGTR1, F10, FILIP1, IL23A, INSR, SLFN11, CEACAM6, SIRT1, ERCC1, SLC6A4, SLC41A2, CDKN1A, PCDHA2, GPT, ADAMTS13, INF2, PLG, BAP1,
PRKCE, FAT3, CCL22, IL12A, TSLP, DHFR, SERPINE1, SOCS3, CRH, GUSB, OTC, HSPA8, APOE, TRAF3, SETBP1, TRIM14, CP, CHUK, HLA-DRA, RBM45, FGF23, CSF1, HAVCR2, HELZ2, PKD1,
SLC15A3, PTX3, IL5, TNFAIP3, C1S, TNF, SMAD4, OCLN, XPO1, KIR2DL5B, NPM1, G6PD, MST1R, VKORC1, XAF1, SEMA3A, CTSL, JUN, C1R, ALKAL2, SPDEF, ERCC5, MX1, IDO1, LEP,
SOCS1, GORASP1, PDPN, LAIR2, HADHA, IFNB1, IL18, RPA1, GNB3, PLEKHA4, CCL8, PRSS1, C5, INS, VWF, NAAA, NAMPT, TRIB1, TMC8, NFKB1, PSG9, PSMB9, MRC1, FBXO3, TJP1,
ABCB7, C4B, LTB, HNF1A, PATL2, KIR3DS1, CEACAM7, PLA1A, SMTNL1, PTGDS, TMEM63A, MUC5AC, IL4, NFKBIA, WNT9A, PARP9, PCDH17, OAS1, CCK, CCL20, LIPA, RGCC, SLC17A5, GCNT4, DENND2D,
ACBD7, TTC39A, PDGFB, KIR3DL3, OPRM1, RAG1, DHFR2, STAT2, EIF2AK2, CDKN2A, LAP3, CD28, THBD, ABCA1, RNASE3, TRIM25, TNFRSF1A, HSH2D, PIGA, MUC16, PARP10, JCHAIN, STX1B, PMAIP1, SAMHD1,
PCDHGA2, TGFB1, EDNRA, UROD, PGR, TFAP2A, SST, APOBEC3B, SCN2A, IL21, MTM1, LMNA, CX3CR1, CXCL1, VEGFA, RNF213, MMP9, IFNA8, TP53, GTF2H2, DHPS, AFAP1L2, CXCL10, MTHFR, SLPI,
ENG, HLA-DQA1, FASLG, TNFRSF10B, PSG3, ANGPTL1, LAIR1, GZMA, STIM1, LGMN, IFNL1, MBP, IFIT2, IFNA13, CCL11, GAS6, TBK1, NPPC, CD79B, GC, CCL4L1, BAAT, FGF20, PTGER1, SPARCL1,
GMPR, PCDH19, CYBB, USP18, MLKL, CTSB, CFH, TLR9, SYT17, C4B_2, CD9, GRB2, TYR, SLC11A1, C2, KIR2DS3, CFD, SARS1, OAS2, MYH10, SLC37A2, IFIT3, RPS27A, NLRP12, RFLNB,
B2M, DRAXIN, IL2, HMGCR, WNK1, RUNX1, CASP9, TLR4, KNG1, SCNN1A, IRF3, HSP90AA1, BCL2, FGF2, PXT1, ARHGEF26, VNN1, ADRB1, DMP1, IL21R, HPSE, RIGI, SELPLG, EDIL3, DCDC2,
VCAM1, RARB, PSG8, CCL3L3, CCL4L2, TFEC, JAK3, CXCR2, PSG7, F3, LAMP3, IFI44L, PPIG, CCR5, CHRM4, HLA-DRB4, RIPK1, EGFR, KIR2DS1, GBP3, ADRB2, PARP14, KIR2DL4, IL6R, ITIH4,
ACADM, SRC, OR2B6, CXADR, CD163, SERPINA3, RBMXL2, SDC4, PTGS2, CBL, CYP11B2, LGALS9B, COX5A, GDF2, NUAK2, MPO, SGK1, BSG, CALCA, HLA-DRB3, MT2A, NIPSNAP3B, OASL, ADCY10, TAP1,
ATP10A, PNMA2, SERPINA1, ALB, NRCAM, HLA-DRB5, CD69, LGALS3, CYP2J2, POMC, RECK, CCR6, DDX41, IFNA7, AXL, LAMP1, BMP6, SLC1A3, H2AC19, CXCR3, NOG, IRF7, RHBDF2, IFIT1, SMPD1,
PDGFRL, ARL9, NLRC5, SCN1B, PTPN11, RASGRF1, SCN1A, CCL3, NMI, NPPA, CTSS, TF, XPA, RELA, KYNU, CFHR1, KIR2DL3, SYT1, TLR3, ADAM28, DCLK1

Study: PMC9161725
